Organism: Homo sapiens
Source: Enrichr library Rare Diseases AutoRIF ARCHS4 Predictions
Set type: genes associated with a disease
Resource: https://amp.pharm.mssm.edu/geneshot/

Genes (200):
ARG1, RP11-331F4.4, CTRB1, CPA1, TGOLN2, SLC2A2, CFB, CELA3B, PRSS1, SEC16B, KCNQ1, ALDH4A1, C8B, AKR1C4, CYP2C9, CPB1, NR0B2, ANG, CTRL, CLDN2, OSBP, FTCD, NR5A2, TCN1, MAT1A,
PRSS2, PKHD1, CELA3A, SLC4A4, RNF19B, REG3G, TMEM63B, NR1H4, GCKR, BHMT2, ATRN, REG1A, DUOX2, CEL, SERPINI2, TMBIM1, HPN, SERPINA4, DEFB1, GSTA1, GATM, BHLHA15, PLA2G1B, FGA, PLG,
NOMO2, CELA2B, TICAM1, CPB2, NFE2L2, CLPS, MYO5B, CFTR, OLFM4, UGT2A3, CT476828.20, UNC5CL, ORM2, ITIH4, ANO6, ITIH1, ANXA4, CLDN10, RAP1GAP, TMT1A, MBL2, SLC43A1, PRSS3P2, C8A, FAM3B,
AFM, TDO2, F11, GGT1, GPX2, SLCO1B1, MST1, F9, ALB, NOMO1, HAO1, EHHADH, C4A, SRPRA, UGDH, LRP10, REG3A, SERPINA3, CPA2, UBD, SEL1L, CYP4A11, SLC39A14, VNN1, SPINK1,
AKR1C3, C4BPA, AKR7A3, PNLIPRP1, SPSB1, CT476828.5, PNLIP, MTND4P20, REG1CP, HPR, TMEM127, PACSIN2, APOH, FGB, LRG1, FURIN, CLMN, AMY2B, NR1I2, BNIP5, HNF4A, DUOXA2, LGALS2, C9, AMDHD1,
HPX, CYB5A, TC2N, EPB41L4B, GNMT, ACSL1, STK40, KNG1, AMY2A, NCOA4, CYP4F3, WBP2, ACOX1, CT476828.21, C2, NUCB1, RBPJL, ERP27, RP5-966M1.6, SERPING1, PNLIPRP2, C4B, PTGR1, KLK1, USP17L9P,
C6, CERS2, ACADVL, SQOR, CTRC, STAT3, NR1D1, C5, UGT2B7, GP2, FGL1, GUCD1, CUZD1, AQP12B, TJP2, CTSA, F2, PAH, REG1B, TMEM140, CELP, ANGPTL3, RNF128, CTRB2, AOX1,
CAMTA2, AADAC, AL135787.1, TNIP1, SLC38A3, MINDY1, SQSTM1, SYCN, PCGF5, ADH1C, SLC22A1, CELA2A, ZC3H12A, A1CF, PDIA2, ORM1, PRSS3, IL22RA1, HGD, HTATIP2, GJB1, C1RL, ACSM5, SERPINA1, CFI

Gene list: Hereditary pancreatitis
